microRNA set: Fc-gamma receptor III complex (GO:0033001)
Species: Homo sapiens
Database: miEAA, GO Annotations indirect mature

microRNAs (2):
hsa-miR-1225-3p hsa-miR-346
